# azelaic acid

Organism: Homo sapiens
Source: DSigDB
Evidence: text mining of abstracts

Genes named with it (1):
- TYR (tyrosinase): PMID 21147347, 20804622, 20725554, 21348540, 21981383
